Organism: Mus musculus
Source: miEAA, miRWalk GO mature

microRNAs (7):
mmu-miR-150-5p, mmu-miR-16-5p, mmu-miR-200a-3p, mmu-miR-206-3p, mmu-miR-20b-5p, mmu-miR-340-5p, mmu-miR-93-5p

microRNA set: GO0035767 endothelial cell chemotaxis
